Gene list: mitophagy
Species: Homo sapiens
Database: Harmonizome dataset GO Biological Process Annotations 2025
Link: http://amigo.geneontology.org/amigo/term/GO:0000423
Set type: biological process
Association: gene-biological process associations from curated gene annotations
Measurement: association by literature curation

Genes (49):
- ABI2 (abl interactor 2)
- AMBRA1 (autophagy and beclin 1 regulator 1)
- ARFIP2 (ARF interacting protein 2)
- ARHGAP26 (Rho GTPase activating protein 26)
- ATG10 (autophagy related 10)
- ATG13 (autophagy related 13)
- ATG14 (autophagy related 14)
- ATG4A (autophagy related 4A cysteine peptidase)
- ATG4B (autophagy related 4B cysteine peptidase)
- ATG4C (autophagy related 4C cysteine peptidase)
- ATG4D (autophagy related 4D cysteine peptidase)
- ATG5 (autophagy related 5)
- ATG7 (autophagy related 7)
- ATG9A (autophagy related 9A)
- ATG9B (autophagy related 9B)
- BECN1 (beclin 1)
- BECN2 (beclin 2)
- BNIP3 (BCL2 interacting protein 3)
- CLEC16A (C-type lectin domain containing 16A)
- CTSK (cathepsin K)
- EIF2S1 (eukaryotic translation initiation factor 2 subunit alpha)
- FUNDC1 (FUN14 domain containing 1)
- GABARAP (GABA type A receptor-associated protein)
- GABARAPL1 (GABA type A receptor associated protein like 1)
- GABARAPL2 (GABA type A receptor associated protein like 2)
- HDAC6 (histone deacetylase 6)
- LRBA (LPS responsive beige-like anchor protein)
- MAP1LC3A (microtubule associated protein 1 light chain 3 alpha)
- MAP1LC3B (microtubule associated protein 1 light chain 3 beta)
- MAP1LC3B2 (microtubule associated protein 1 light chain 3 beta 2)
- MAP1LC3C (microtubule associated protein 1 light chain 3 gamma)
- MFN2 (mitofusin 2)
- NIPSNAP1 (nipsnap homolog 1)
- NIPSNAP2 (nipsnap homolog 2)
- OGT (O-linked N-acetylglucosamine (GlcNAc) transferase)
- OPTN (optineurin)
- PHB2 (prohibitin 2)
- PINK1 (PTEN induced kinase 1)
- PRKN (parkin RBR E3 ubiquitin protein ligase)
- RIMOC1 (RAB7A interacting MON1-CCZ1 complex subunit 1)
- SNX30 (sorting nexin family member 30)
- SNX7 (sorting nexin 7)
- SPATA33 (spermatogenesis associated 33)
- SQSTM1 (sequestosome 1)
- TAFAZZIN (tafazzin, phospholipid-lysophospholipid transacylase)
- TIMM23 (translocase of inner mitochondrial membrane 23)
- ULK1 (unc-51 like autophagy activating kinase 1)
- ULK2 (unc-51 like autophagy activating kinase 2)
- ULK3 (unc-51 like kinase 3)
